Organism: Homo sapiens
Source: Harmonizome dataset GO Biological Process Annotations 2015
Set type: biological process

Genes (55):
CRTC1, DCXR, ATP5IF1, GNMT, RXRA, ACACB, KCNJ2, EVL, ALDOC, FBP1, CRYZ, TK1, PFKL, ALDH5A1, PCBD2, NAXE, ALDOA, TP63, GLS, PCBD1, ACTN2, CRTC2, DCTPP1, IDE, CTH,
IMPDH2, TRPM8, RYR3, GPX3, SAMHD1, ACADL, CDA, CRTC3, HPRT1, GFPT1, USP16, THG1L, ACACA, DECR1, VASP, SOD2, DPYS, PPAT, RXRG, CAT, CBR4, DNM1L, SHMT1, ACOT13, SRR,
KCNJ10, DHPS, ACADS, KCNJ12, SHMT2

Gene set: protein homotetramerization
The formation of a protein homotetramer, a macromolecular structure consisting of four noncovalently associated identical subunits. (Gene Ontology, GO_0051289)
Link: http://amigo.geneontology.org/amigo/term/GO:0051289
